Gene list: NSM(WBbt:0003666)
Species: Caenorhabditis elegans
Database: WormEnrichr library Anatomic Associations WormBase 2018
Set type: genes associated with an anatomical structure

Genes (50):
nlp-18, mgl-3, dop-3, flp-4, tph-1, nlp-19, spp-12, mpz-1, unc-9, mgl-1, plr-1, eat-4, rig-6, nlp-13, mgl-2, tsp-17, pfk-1.1, gpla-1, unc-47, hst-3.1, srab-4, ins-1, ttx-3, ptps-1, ceh-34,
dkf-1, cat-1, tbx-2, goa-1, nlp-3, unc-103, mig-10, scd-2, cat-4, npr-6, ncam-1, dkf-2, mod-5, tyra-2, bas-1, ser-4, qdpr-1, twk-46, unc-86, ced-3, ntc-1, ceh-2, rig-3, ser-2, aho-3
